Organism: Candidozyma auris
Source: Gene Ontology annotations
Aspect: biological process
Evidence codes: IEA electronic annotation

Genes annotated directly (1):
- B9J08_000907: acts upstream of or within, IEA

GO term: meiotic strand displacement involved in double-strand break repair via SDSA
Any meiotic strand displacement that is involved in double-strand break repair via synthesis-dependent strand annealing (SDSA).
Identifier: GO:1902346
Synonyms: meiotic strand displacement involved in double-strand break repair via synthesis-dependent strand annealing
Parent terms: is a meiotic strand displacement; part of double-strand break repair via synthesis-dependent strand annealing
